Organism: Homo sapiens
Source: Harmonizome dataset COMPARTMENTS Experimental Protein Localization Evidence Scores
Set type: cellular component
Association: protein-cellular component associations by integrating evidence from experimental studies
Measurement: association by data aggregation

Genes (394):
DTNBP1, SEPTIN9, CALD1, TEKT2, NME8, EPS15L1, LIMA1, IFT20, SYNJ2, SLC24A1, NAP1L1, NUDT6, ZNF592, FABP2, WDR93, CCDC40, KIFAP3, RHBDD3, FHL2, FTH1, KARS1, TSPAN33, MED24, CLK4, COL11A1,
SEPTIN2, SHMT2, CCDC57, RPL22L1, SRPX2, KIAA1671, TIPARP, NCAPH, PDLIM7, FLNA, ZDHHC18, HAS3, SMU1, SPIB, SEPTIN12, ACTN4, ADAMTS20, SUGCT, ZNF347, SKA1, ACTN1, EFNB1, NUTF2, LUZP1, DCXR,
MAP4, PSMD12, TMT1B, NUDCD2, AKT1, STX8, STX6, PDLIM4, PDLIM5, ACVR1C, IRAK4, MAP7D1, KIF2B, LARP6, PRMT9, TMTC3, NPM3, H1-0, BFSP1, SLC46A3, FAM216A, TRUB1, N4BP1, ANKRD24, TMEM200C,
DHX57, SLC16A3, WWC3, RAPGEFL1, CROCC, YOD1, DHDH, ENSA, STC1, SNAP25, LDLRAP1, CA11, CNN3, FNDC7, DRAM2, RPP30, DENND5B, OFD1, ZNF185, KNSTRN, MFSD6, UBE2K, CTDP1, ANKRD10, SUSD1,
MARCKSL1, SLC3A2, ZNF44, CDC42, FRMD1, MCM2, SLC25A48, PACS1, DRC9, MICALL1, RTN4R, NIBAN2, VSTM2L, MAD1L1, SHCBP1, ARHGAP33, TTLL9, ARHGAP39, LRCH1, AVEN, LMO7, MARCHF7, TACC1, TMEM25, PODXL,
DLK1, CRYBG1, TOR1AIP1, STRN3, TAF1A, SH3BP2, BCO2, BUD31, TMEM115, DPY19L3, PRKRIP1, RNF25, TAGLN2, GSN, ID3, MRPL34, ZNF74, RAI14, C21orf91, XKR4, ASRGL1, DECR2, TNNC1, TRPC7, MYH9,
CNNM4, SEPTIN10, PARVA, SPTAN1, TGIF1, BZW2, DUSP6, CFAP119, ANO7, F11R, LPIN2, ATRIP, TRNAU1AP, CWC25, CARNMT1, FMO3, TMOD3, JTB, TARS1, NDRG1, CLNS1A, TIMM17B, ERBB3, VPS45, ZNF174,
FEZ1, EIF2B4, CCDC117, ARAP2, NUAK1, FGD4, MEGF6, SEPTIN5, SEPTIN7, SEPTIN3, ATP6V1H, RELL1, ATP6AP1, MPRIP, CDC7, POLR2C, TMEM17, PRSS12, MTMR4, SCYL3, ICE1, PRKCI, CENPB, HOXC8, UQCC1,
IDO1, IFT22, WDR35, EIF4A2, GIGYF1, TLE1, RHOBTB1, AGA, BBLN, CGREF1, CDK16, IGF2, SYNPO, TMEM138, PHF8, WWC2, ENTPD1, APBB3, DIAPH3, MRPS10, NEGR1, MAPK1, MAPK3, WAPL, KLK10,
MRPL18, RTRAF, P2RX4, DST, ZNF81, NFATC2, TEKT5, SRA1, NPFFR2, ZSCAN12, PLAT, SRRM3, KCNK6, GTF2F2, RPA1, PHC3, APOB, WASHC3, TTBK2, NMT1, GANC, ENOX2, WDR47, LHFPL2, PRAMEF12,
DGCR8, OTUD7B, TCTN3, TCTN1, PSMD1, DFFA, ZNF846, CRTAP, GPR142, ZNF415, GLIPR2, ACTN2, TSPAN12, ALG2, NOTCH3, IFT43, IGBP1, EXD3, CDC42EP4, CHMP5, PSMB7, PSMB3, LRIF1, DENND2B, GPATCH2,
DYNC1I2, CDC42EP2, CDC42EP1, KCTD17, ANAPC7, FSD1L, SIGLEC10, TNKS2, YWHAG, TNFRSF12A, SCNN1D, FAM91A1, ARL6, KNTC1, MAP7, B4GALNT4, XIRP1, LSM6, PLCD1, SLC38A6, NCOA5, CISH, FRYL, FCHSD2, FANCL,
TMTC2, TRAPPC8, NEK8, BPTF, STAG2, GIT2, NFE2, AMIGO3, IGFN1, DHRSX, STRN, IQCB1, EMC3, EIF4EBP2, SMTN, FLNB, HMMR, RPRD2, KLHL23, PSMD9, PRC1, ZNF397, COPB2, HPF1, EXOC1,
CENPE, SSH3, MAP2K5, GYS1, RETREG2, DNAJA1, DGLUCY, CTPS1, CEP57, DBN1, PSTK, CLEC16A, INTS6, ZNF768, MRRF, KANSL1, RBM39, SPAG1, ARHGEF28, CFAP54, ZC4H2, ZNF263, CAMSAP2, DDX59, ESAM,
TBCA, LRRFIP2, ERP29, FAM53A, CEP72, SHLD2, NAE1, KIF26B, ZC3H4, C1RL, ZNF654, MPZL1, ACVR2B, LYSMD4, TMEM186, TAF5, PSMA3, ZFP62, PCIF1, PPDPF, ERAL1, LCP1, DDX10, INPP5B, ADAM23,
PMS2, PGM1, PGM3, PPP1R12A, PPP1R12B, TAS2R42, ZC2HC1A, NTAN1, POLR1F, NCAPG, SQLE, SZT2, SYTL5, MFN1, SVIL, AHSA2P, KIF18A, RNF141, SCLT1

Gene set: protein complex
Any macromolecular complex composed (only) of two or more polypeptide subunits along with any covalently attached molecules (such as lipid anchors or oligosaccharide) or non-protein prosthetic groups (such as nucleotides or metal ions). Prosthetic group in this context refers to a tightly bound cofactor. The component polypeptide subunits may be identical. (Gene Ontology, GO_0043234)
